EDN3 (Homo sapiens): relations recorded in MSigDB transcription factor motif sets

EDN3 has its expression controlled by HNF1A; HNF4A; JUN; LEF1; REPIN1; SP1; TCF4; VDR; ZIC2.